berylliosis
Xenopus tropicalis, Alliance of Genome Resources disease annotations

A pneumoconiosis that involves allergic response located in lungs caused by inhalation of beryllium compounds.

Identifier: DOID:10322
Synonyms: beryllioses; beryllium disease; beryllium poisoning
Parent terms: is a respiratory allergy; is a pneumoconiosis
Evidence codes: IEA electronic annotation

Associated genes (21):
- btn2a1 (butyrophilin subfamily 2 member A1): implicated via orthology, IEA based on BTNL2 (Hsa)
- btnl8 (butyrophilin like 8): implicated via orthology, IEA based on BTNL2 (Hsa)
- ccr2 (chemokine (C-C motif) receptor 2): implicated via orthology, IEA based on CCR5 (Hsa)
- hmox1 (heme oxygenase 1): marker via orthology, IEA based on HMOX1 (Hsa)
- LOC100485074 (butyrophilin subfamily 3 member A2): implicated via orthology, IEA based on BTNL2 (Hsa)
- LOC100485233 (putative selection and upkeep of intraepithelial T-cells protein 1 homolog): implicated via orthology, IEA based on BTNL2 (Hsa)
- LOC100494525 (butyrophilin-like protein 10): implicated via orthology, IEA based on BTNL2 (Hsa)
- LOC100495215 (selection and upkeep of intraepithelial T-cells protein 2-like): implicated via orthology, IEA based on BTNL2 (Hsa)
- LOC100495695 (butyrophilin-like protein 8): implicated via orthology, IEA based on BTNL2 (Hsa)
- LOC100496798 (butyrophilin subfamily 1 member A1): implicated via orthology, IEA based on BTNL2 (Hsa)
- LOC100496876 (selection and upkeep of intraepithelial T-cells protein 2): implicated via orthology, IEA based on BTNL2 (Hsa)
- LOC100497039 (selection and upkeep of intraepithelial T-cells protein 2): implicated via orthology, IEA based on BTNL2 (Hsa)
- LOC100497195 (selection and upkeep of intraepithelial T-cells protein 2): implicated via orthology, IEA based on BTNL2 (Hsa)
- LOC101731430 (selection and upkeep of intraepithelial T-cells protein 2-like): implicated via orthology, IEA based on BTNL2 (Hsa)
- LOC101731445 (butyrophilin-like protein 10): implicated via orthology, IEA based on BTNL2 (Hsa)
- LOC101733331 (butyrophilin subfamily 3 member A2): implicated via orthology, IEA based on BTNL2 (Hsa)
- LOC101733514 (selection and upkeep of intraepithelial T-cells protein 1): implicated via orthology, IEA based on BTNL2 (Hsa)
- LOC101733573 (butyrophilin subfamily 3 member A2): implicated via orthology, IEA based on BTNL2 (Hsa)
- LOC101733623 (selection and upkeep of intraepithelial T-cells protein 2): implicated via orthology, IEA based on BTNL2 (Hsa)
- LOC105945166 (selection and upkeep of intraepithelial T-cells protein 1): implicated via orthology, IEA based on BTNL2 (Hsa)
- tgfb1 (transforming growth factor beta 1): implicated via orthology, IEA based on TGFB1 (Hsa)
